# Adamantinoma

Organism: Homo sapiens
Source: Harmonizome dataset DisGeNET Gene-Disease Associations
Set type: disease
Association: gene-disease associations curated from genetic association studies
Measurement: genetic association by data aggregation from genome-wide association and other genetic association studies

A bone cancer that is located_in almost exclusively in the long bones. (Human Disease Ontology, DOID_2776)

Genes (23):
- RPSA (ribosomal protein SA)
- MOGS (mannosyl-oligosaccharide glucosidase)
- SS18 (SS18 subunit of BAF chromatin remodeling complex)
- SSX2B (SSX family member 2B)
- KMT2D (lysine methyltransferase 2D)
- MARCHF10 (membrane associated ring-CH-type finger 10)
- SSX2 (SSX family member 2)
- SYT1 (synaptotagmin 1)
- FLI1 (Fli-1 proto-oncogene, ETS transcription factor)
- EWSR1 (EWS RNA binding protein 1)
- EBNA1BP2 (EBNA1 binding protein 2)
- TNFSF11 (TNF superfamily member 11)
- MAPK1 (mitogen-activated protein kinase 1)
- TP63 (tumor protein p63)
- DLK1 (delta like non-canonical Notch ligand 1)
- ARHGEF2 (Rho/Rac guanine nucleotide exchange factor 2)
- IL9 (interleukin 9)
- GNAS (GNAS complex locus)
- RABEPK (Rab9 effector protein with kelch motifs)
- LANCL1 (LanC like glutathione S-transferase 1)
- EPHB4 (EPH receptor B4)
- PSMD7 (proteasome 26S subunit, non-ATPase 7)
- ARMH1 (armadillo like helical domain containing 1)

Link: https://www.disgenet.org/browser/0/1/0/C1367554
